GO term: G protein-coupled receptor activity
Species: Sus scrofa
Database: Gene Ontology annotations
Description: Combining with an extracellular signal and transmitting the signal across the membrane by activating an associated G-protein; promotes the exchange of GDP for GTP on the alpha subunit of a heterotrimeric G-protein complex.
Identifier: GO:0004930
Synonyms: G protein coupled receptor activity; G protein linked receptor activity; G-protein coupled receptor activity; G-protein linked receptor activity; GPCR activity; ligand-dependent GPCR activity
Parent terms: is a transmembrane signaling receptor activity
Child terms with annotated genes: G protein-coupled adenosine receptor activity (6); growth hormone secretagogue receptor activity (1); pituitary adenylate cyclase-activating polypeptide receptor activity (2); G protein-coupled chemoattractant receptor activity (29); cannabinoid receptor activity (3); icosanoid receptor activity (13); luteinizing hormone receptor activity (1); G protein-coupled GABA receptor activity (3); gonadotropin-releasing hormone receptor activity (3); G protein-coupled opioid receptor activity (6); parathyroid hormone receptor activity (2); platelet activating factor receptor activity (1); thyroid-stimulating hormone receptor activity (1); thyrotropin-releasing hormone receptor activity (2); vasoactive intestinal polypeptide receptor activity (3); G protein-coupled photoreceptor activity (5); G protein-coupled amine receptor activity (41); melatonin receptor activity (3); G protein-coupled peptide receptor activity (101); secretin receptor activity (1); corticotrophin-releasing factor receptor activity (1); pheromone receptor activity (29); gastric inhibitory peptide receptor activity (1); growth hormone-releasing hormone receptor activity (2); melanin-concentrating hormone receptor activity (2); choriogonadotropin hormone receptor activity (1); prosaposin receptor activity (2); G protein-coupled olfactory receptor activity (2); G protein-coupled bile acid receptor activity (1); G protein-coupled purinergic nucleotide receptor activity (12); bioactive lipid receptor activity (18); nicotinic acid receptor activity (1); G protein-coupled pyrimidinergic nucleotide receptor activity (2); G protein-coupled glutamate receptor activity (9); G protein-coupled neurotransmitter receptor activity (13); G protein-coupled receptor activity involved in regulation of postsynaptic membrane potential (3)
Aspect: molecular function
Evidence codes: IBA biological aspect of ancestor; IDA direct assay; IEA electronic annotation; ISS sequence or structural similarity

Genes annotated directly (4):
- GHSR (growth hormone secretagogue receptor): enables, IDA PMID:8688086; IEA; ISS
- TMEM116 (transmembrane protein 116): enables, IBA; IEA
- F2RL1 (F2R like trypsin receptor 1): enables, IEA; ISS; IBA
- CASR (calcium sensing receptor): enables, IEA; ISS; IBA

Genes annotated directly: enables, IEA (1728):
A0A0G3VP86, A0A286ZJM3, A0A286ZJX4, A0A286ZL50, A0A286ZMI8, A0A286ZPL9, A0A286ZPW2, A0A286ZQ30, A0A286ZQG1, A0A286ZQK3, A0A286ZR33, A0A286ZR97, A0A286ZTG4, A0A286ZTH2, A0A286ZTP2, A0A286ZTY7, A0A286ZV69, A0A286ZXG0, A0A286ZXL1, A0A286ZYK7, A0A286ZYL6, A0A286ZYV8, A0A286ZZ35, A0A286ZZH3, A0A286ZZS9,
A0A287A0L4, A0A287A0Y9, A0A287A1J4, A0A287A1X9, A0A287A2Y2, A0A287A3E5, A0A287A3G3, A0A287A433, A0A287A5M4, A0A287A6K6, A0A287A6M4, A0A287A6R8, A0A287A6S4, A0A287A6W1, A0A287A6Z3, A0A287A7I6, A0A287A7K6, A0A287A8E2, A0A287A9E1, A0A287A9P6, A0A287A9T1, A0A287AA05, A0A287AA36, A0A287AAZ4, A0A287AB46,
A0A287ABP2, A0A287AC31, A0A287ACC0, A0A287ACN3, A0A287AD94, A0A287ADM5, A0A287AF61, A0A287AG14, A0A287AGJ8, A0A287AGM4, A0A287AGP7, A0A287AGY4, A0A287AH17, A0A287AH48, A0A287AHE2, A0A287AJK5, A0A287AKS0, A0A287AL06, A0A287ALA6, A0A287AMB6, A0A287AMQ5, A0A287AMR7, A0A287AN64, A0A287ANY8, A0A287ANZ0,
A0A287APU5, A0A287AQ62, A0A287AQI7, A0A287ARS8, A0A287AS82, A0A287ASC4, A0A287ASD2, A0A287ASE5, A0A287ASE7, A0A287ASI6, A0A287ASN7, A0A287AT53, A0A287ATT4, A0A287AU39, A0A287AUC4, A0A287AUD7, A0A287AUP5, A0A287AVA2, A0A287AWD0, A0A287AWY1, A0A287AX08, A0A287AX26, A0A287AXC2, A0A287AXI3, A0A287AY67,
A0A287AYL3, A0A287AYT5, A0A287AZC3, A0A287AZW5, A0A287B143, A0A287B1H3, A0A287B1N5, A0A287B1X0, A0A287B3B9, A0A287B3L2, A0A287B3R1, A0A287B4T4, A0A287B605, A0A287B649, A0A287B678, A0A287B713, A0A287B7I1, A0A287B7L1, A0A287B8U1, A0A287B934, A0A287BA42, A0A287BA53, A0A287BBI4, A0A287BC29, A0A287BCB6,
A0A287BDN8, A0A287BDN9, A0A287BDS5, A0A287BE55, A0A287BEC4, A0A287BEG3, A0A287BEU0, A0A287BFN8, A0A287BG96, A0A287BGE2, A0A287BH94, A0A287BHN8, A0A287BHZ4, A0A287BI54, A0A287BI91, A0A287BIT0, A0A287BJW6, A0A287BK27, A0A287BKH3, A0A287BKM0, A0A287BL86, A0A287BLA8, A0A287BLL3, A0A287BNC3, A0A287BNL4,
A0A287BPS9, A0A287BPT6, A0A287BQP6, A0A287BR92, A0A287BRB3, A0A287BRR3, A0A287BRX3, A0A287BSE5, A0A287BSW9, A0A287BTB6, A0A287BTJ9, A0A4X1SGZ6, A0A4X1TCW8, A0A4X1TIL9, A0A4X1TJD4, A0A4X1TXT8, A0A4X1WB87, A0A5G2Q6Z5, A0A5G2Q838, A0A5G2Q995, A0A5G2QA55, A0A5G2QB27, A0A5G2QC04, A0A5G2QCI1, A0A5G2QCZ6,
A0A5G2QDL6, A0A5G2QEB6, A0A5G2QEC2, A0A5G2QFL3, A0A5G2QG53, A0A5G2QGW9, A0A5G2QHJ2, A0A5G2QIP1, A0A5G2QIQ2, A0A5G2QJM8, A0A5G2QJT4, A0A5G2QJW0, A0A5G2QL22, A0A5G2QLJ7, A0A5G2QLM1, A0A5G2QMS7, A0A5G2QQ25, A0A5G2QQ87, A0A5G2QR64, A0A5G2QRC5, A0A5G2QRR3, A0A5G2QRZ0, A0A5G2QSX0, A0A5G2QU17, A0A5G2QUC5,
A0A5G2QV06, A0A5G2QV13, A0A5G2QVA1, A0A5G2QVF6, A0A5G2QVJ3, A0A5G2QVR4, A0A5G2QW27, A0A5G2QW81, A0A5G2QWZ0, A0A5G2QX37, A0A5G2QZD2, A0A5G2R008, A0A5G2R0B8, A0A5G2R1D2, A0A5G2R1Z1, A0A5G2R224, A0A5G2R2G2, A0A5G2R3S4, A0A5G2R4Y4, A0A5G2R6C2, A0A5G2R6Y6, A0A5G2R729, A0A5G2R918, A0A5G2R9P1, A0A5G2R9T6,
A0A5G2RA33, A0A5G2RAS4, A0A5G2RC32, A0A5G2RCC1, A0A5G2RCQ8, A0A5G2RCR7, A0A5G2RCY7, A0A5G2REI5, A0A5G2RF06, A0A5G2RFG8, A0A5G2RIH3, A0A5G2RL63, A0A8D0J005, A0A8D0MHF4, A0A8D0PS95, A0A8D0PTM3, A0A8D0QSD6, A0A8D0QWI4, A0A8D0T876, A0A8D0XHF5, A0A8D0Y6C8, A0A8D0ZJY1, A0A8D1EEQ4, A0A8D1III2, A0A8W4F664,
A0A8W4F6G0, A0A8W4F6G1, A0A8W4F6K1, A0A8W4F6S5, A0A8W4F6X6, A0A8W4F730, A0A8W4F742, A0A8W4F7E2, A0A8W4F7I7, A0A8W4F7P8, A0A8W4F7U6, A0A8W4F7Y5, A0A8W4F852, A0A8W4F873, A0A8W4F8B1, A0A8W4F8B5, A0A8W4F8C9, A0A8W4F8D4, A0A8W4F8F2, A0A8W4F8N2, A0A8W4F8Q8, A0A8W4F8R4, A0A8W4F8W3, A0A8W4F8W6, A0A8W4F908,
A0A8W4F931, A0A8W4F954, A0A8W4F957, A0A8W4F978, A0A8W4F9D7, A0A8W4F9G5, A0A8W4F9H9, A0A8W4F9K3, A0A8W4F9L1, A0A8W4F9N2, A0A8W4F9S3, A0A8W4FA40, A0A8W4FA78, A0A8W4FAJ0, A0A8W4FAP1, A0A8W4FAX9, A0A8W4FAY5, A0A8W4FB31, A0A8W4FB32, A0A8W4FB36, A0A8W4FB68, A0A8W4FB77, A0A8W4FB94, A0A8W4FB99, A0A8W4FBC5,
A0A8W4FBJ0, A0A8W4FBL7, A0A8W4FBM3, A0A8W4FBP6, A0A8W4FBT3, A0A8W4FBT9, A0A8W4FBW5, A0A8W4FC77, A0A8W4FCB1, A0A8W4FCC5, A0A8W4FCI8, A0A8W4FCL7, A0A8W4FCM9, A0A8W4FCP1, A0A8W4FCP4, A0A8W4FD21, A0A8W4FD42, A0A8W4FD72, A0A8W4FD95, A0A8W4FDI0, A0A8W4FDL6, A0A8W4FE11, A0A8W4FE16, A0A8W4FE23, A0A8W4FE26,
A0A8W4FEC6, A0A8W4FEG9, A0A8W4FEH0, A0A8W4FEQ0, A0A8W4FES2, A0A8W4FF15, A0A8W4FF58, A0A8W4FFD4, A0A8W4FFJ5, A0A8W4FFN9, A0A8W4FFR1, A0A8W4FFW6, A0A8W4FFX2, A0A8W4FG02, A0A8W4FG07, A0A8W4FGB4, A0A8W4FGB8, A0A8W4FGG5, A0A8W4FGI6, A0A8W4FGL9, A0A8W4FGP1, A0A8W4FGV7, A0A8W4FGW5, A0A8W4FGW6, A0A8W4FH19,
A0A8W4FH61, A0A8W4FHC0, A0A8W4FHF4, A0A8W4FHH0, A0A8W4FHK1, A0A8W4FHK9, A0A8W4FHM4, A0A8W4FHR2, A0A8W4FHS5, A0A8W4FI16, A0A8W4FIA3, A0A8W4FIB9, A0A8W4FID3, A0A8W4FIE0, A0A8W4FIJ5, A0A8W4FIN0, A0A8W4FIP5, A0A8W4FIQ4, A0A8W4FIT1, A0A8W4FIX3, A0A8W4FJ29, A0A8W4FJ98, A0A8W4FJE4, A0A8W4FJH7, A0A8W4FJJ6,
A0A8W4FJM5, A0A8W4FJP1, A0A8W4FJS0, A0A8W4FJS6, A0A8W4FJT7, A0A8W4FJU3, A0A8W4FJU9, A0A8W4FK53, A0A8W4FK94, A0A8W4FKA2, A0A8W4FKD4, A0A8W4FKF5, A0A8W4FKJ2, A0A8W4FKQ7, A0A8W4FKU8, A0A8W4FKX7, A0A8W4FL72, A0A8W4FLI7, A0A8W4FLL1, A0A8W4FM41, A0A8W4FM50, A0A8W4FM52, A0A8W4FM54, A0A8W4FME1, A0A8W4FME6,
A0A8W4FMH4, A0A8W4FMI8, A0A8W4FMJ4, A0A8W4FMP2, A0A8W4FMR6, A0A8W4FMS1, A0A8W4FMS2, A0A8W4FMT8, A0A8W4FMV0, A0A8W4FN45, A0A8W4FN47, A0A8W4FN61, A0A8W4FN72, A0A8W4FNC8, A0A8W4FND0, A0A8W4FNL0, A0A8W4FNU2, A0A8W4FNZ7, A0A8W4FP12, A0A8W4FP53, A0A8W4FP57, A0A8W4FPG3, A0A8W4FPG6, A0A8W4FPH2, A0A8W4FPL1,
A0A8W4FPN8, A0A8W4FPP1, A0A8W4FPW2, A0A8W4FQB9, A0A8W4FQE1, A0A8W4FQR9, A0A8W4FR54, A0A8W4FRF6, ACKR1, ACKR2, ACKR3, ACKR4, ADCYAP1R1, ADGRA1, ADGRA2, ADGRA3, ADGRB2, ADGRD1, ADGRE4, ADGRF5, ADGRG1, ADGRL3, ADGRL4, ADORA1, ADORA2A,
ADORA2B, ADRA1A, ADRA1B, ADRA1D, ADRA2A, ADRA2B, ADRA2C, ADRB1, ADRB2, ADRB3, AGTR1, AGTR2, APLNR, AVPR1A, AVPR1B, AVPR2, BDKRB1, BDKRB2, BRS3, C3AR1, CALCR, CALCRL, CCKAR, CCR1, CCR10,
CCR2, CCR3, CCR4, CCR5, CCR6, CCR7, CCR8, CCR9, CCRL2, CELSR1, CELSR2, CELSR3, CHRM1, CHRM2, CHRM4, CHRM5, CNR2, CRHR1, CRHR2, CX3CR1, CXCR3, CXCR4, CXCR5, CXCR6, CYSLTR1,
CYSLTR2, DRD4, EDNRA, EDNRB, F1RHN9, F1RHP0, F1RHQ5, F1RHR1, F1RHR2, F1RHS9, F1RHT6, F1RIH4, F1RIK6, F1RIL0, F1RIL2, F1RIL3, F1RIM6, F1RJ96, F1RJ97, F1RJ99, F1RJA0, F1RLX1, F1RLX5, F1RMK1, F1RMQ9,
F1RMS1, F1RNA1, F1RNH5, F1RPI1, F1RPI2, F1RQ95, F1RTF7, F1RTF9, F1RV02, F1RXJ3, F1RXJ8, F1S1Q4, F1S3Q1, F1S7B5, F1S7E9, F1S7F5, F1S7F8, F1S7G1, F1S7L1, F1S7L2, F1S7L5, F1S7M7, F1S803, F1S930, F1S950,
F1S9B4, F1S9M3, F1S9N1, F1SAC9, F1SDB9, F1SFA0, F1SG22, F1SLL7, F1SP63, F1SQ96, F1SSN1, F1SUP4, F2RL2, FFAR2, FFAR2-L, FFAR4, FSHR, GABBR1, GABBR2, GALR1, GALR2, GALR3, GCGR, GHRHR, GIPR,
GLP1R, GLP2R, GNRHR, GNRHR2, GPBAR1, GPR132, GPR139, GPR142, GPR153, GPR156, GPR158, GPR160, GPR161, GPR162, GPR171, GPR173, GPR179, GPR25, GPR3, GPR31, GPR33, GPR34, GPR37, GPR37L1, GPR55,
GPR6, GPR65, GPR68, GPR75, GPR82, GPR83, GPR84, GPR85, GPR87, GPR88, GPRC5A, GPRC5B, GPRC5C, GPRC5D, GPRC6A, GRM1, GRM2, GRM3, GRM4, GRM5, GRM6, GRM7, GRM8, GRPR, HCAR1,
HCAR2, HCRTR2, HRH1, HRH2, HRH3, HTR1B, HTR1D, HTR1E, HTR1F, HTR2A, HTR2B, HTR2C, HTR4, HTR6, HTR7, I3L7D7, I3L8A5, I3L9Z9, I3LAA8, I3LB98, I3LC12, I3LDA6, I3LFG9, I3LHU0, I3LQF2,
I3LU19, K7GPC3, KISS1R, LGR4, LGR5, LHCGR, LOC100124654, LOC100151922, LOC100152003, LOC100152147, LOC100152197, LOC100152311, LOC100152475, LOC100152495, LOC100152496, LOC100152520, LOC100152570, LOC100152666, LOC100152670, LOC100152708, LOC100152710, LOC100152920, LOC100153216, LOC100153240, LOC100153261,
LOC100153340, LOC100153360, LOC100153366, LOC100153406, LOC100153468, LOC100153494, LOC100153496, LOC100153711, LOC100153719, LOC100153732, LOC100154042, LOC100154118, LOC100154120, LOC100154169, LOC100154185, LOC100154323, LOC100154422, LOC100154537, LOC100154552, LOC100154723, LOC100154724, LOC100154752, LOC100154757, LOC100154782, LOC100154852,
LOC100154900, LOC100154902, LOC100154979, LOC100155088, LOC100155213, LOC100155311, LOC100155397, LOC100155398, LOC100155405, LOC100155512, LOC100155519, LOC100155520, LOC100155553, LOC100155559, LOC100155561, LOC100155678, LOC100155689, LOC100155752, LOC100155823, LOC100155931, LOC100155936, LOC100155959, LOC100156119, LOC100156225, LOC100156296,
LOC100156300, LOC100156304, LOC100156335, LOC100156339, LOC100156511, LOC100156512, LOC100156611, LOC100156664, LOC100156762, LOC100156866, LOC100156904, LOC100156955, LOC100156974, LOC100156995, LOC100157018, LOC100157159, LOC100157239, LOC100157267, LOC100157349, LOC100157384, LOC100157439, LOC100157512, LOC100157547, LOC100157581, LOC100157704,
LOC100157751, LOC100157785, LOC100157808, LOC100157815, LOC100157953, LOC100158163, LOC100158165, LOC100158167, LOC100158192, LOC100511184, LOC100511243, LOC100511247, LOC100511363, LOC100511440, LOC100511466, LOC100511490, LOC100511620, LOC100511653, LOC100511675, LOC100511681, LOC100511804, LOC100511858, LOC100512033, LOC100512156, LOC100512207,
LOC100512210, LOC100512466, LOC100512519, LOC100512650, LOC100512706, LOC100512715, LOC100512761, LOC100512766, LOC100512836, LOC100512888, LOC100512943, LOC100513011, LOC100513086, LOC100513271, LOC100513311, LOC100513333, LOC100513390, LOC100513421, LOC100513516, LOC100513517, LOC100513523, LOC100513603, LOC100513612, LOC100513710, LOC100513718,
LOC100513800, LOC100513817, LOC100513843, LOC100513907, LOC100513947, LOC100513969, LOC100514032, LOC100514092, LOC100514097, LOC100514232, LOC100514252, LOC100514275, LOC100514318, LOC100514452, LOC100514628, LOC100514671, LOC100514797, LOC100514822, LOC100514828, LOC100514909, LOC100514941, LOC100514947, LOC100514973, LOC100515345, LOC100515430,
LOC100515469, LOC100515529, LOC100515554, LOC100515562, LOC100515602, LOC100515618, LOC100515647, LOC100515649, LOC100515706, LOC100515742, LOC100515886, LOC100515945, LOC100516070, LOC100516178, LOC100516243, LOC100516252, LOC100516283, LOC100516336, LOC100516417, LOC100516426, LOC100516454, LOC100516575, LOC100516591, LOC100516720, LOC100516735,
LOC100516778, LOC100516783, LOC100516817, LOC100516851, LOC100516933, LOC100516963, LOC100516985, LOC100516990, LOC100517094, LOC100517216, LOC100517239, LOC100517331, LOC100517394, LOC100517422, LOC100517451, LOC100517462, LOC100517469, LOC100517545, LOC100517754, LOC100517880, LOC100517900, LOC100517905, LOC100517934, LOC100518052, LOC100518060,
LOC100518077, LOC100518203, LOC100518320, LOC100518356, LOC100518380, LOC100518434, LOC100518442, LOC100518479, LOC100518500, LOC100518535, LOC100518591, LOC100518616, LOC100518653, LOC100518655, LOC100518792, LOC100518829, LOC100518850, LOC100518957, LOC100519092, LOC100519244, LOC100519378, LOC100519506, LOC100519587, LOC100519633, LOC100519707,
LOC100519710, LOC100519758, LOC100519759, LOC100519839, LOC100519859, LOC100519942, LOC100520124, LOC100520168, LOC100520237, LOC100520313, LOC100520315, LOC100520398, LOC100520442, LOC100520481, LOC100520543, LOC100520547, LOC100520607, LOC100520723, LOC100520823, LOC100520951, LOC100521066, LOC100521068, LOC100521089, LOC100521182, LOC100521207,
LOC100521247, LOC100521356, LOC100521430, LOC100521433, LOC100521562, LOC100521607, LOC100521715, LOC100521773, LOC100521802, LOC100521825, LOC100521949, LOC100521984, LOC100522147, LOC100522178, LOC100522184, LOC100522242, LOC100522263, LOC100522351, LOC100522543, LOC100522603, LOC100522627, LOC100522664, LOC100522729, LOC100522746, LOC100522850,
LOC100522923, LOC100522977, LOC100523049, LOC100523079, LOC100523117, LOC100523167, LOC100523171, LOC100523228, LOC100523232, LOC100523238, LOC100523289, LOC100523306, LOC100523356, LOC100523420, LOC100523422, LOC100523426, LOC100523534, LOC100523591, LOC100523660, LOC100523664, LOC100523717, LOC100523780, LOC100523800, LOC100523805, LOC100523829,
LOC100523835, LOC100523839, LOC100523887, LOC100523890, LOC100523913, LOC100523946, LOC100523948, LOC100524011, LOC100524015, LOC100524030, LOC100524066, LOC100524094, LOC100524140, LOC100524142, LOC100524156, LOC100524192, LOC100524234, LOC100524268, LOC100524365, LOC100524388, LOC100524490, LOC100524494, LOC100524576, LOC100524604, LOC100524665,
LOC100524789, LOC100524855, LOC100524864, LOC100524875, LOC100524879, LOC100524975, LOC100525053, LOC100525147, LOC100525165, LOC100525239, LOC100525329, LOC100525471, LOC100525476, LOC100525529, LOC100525554, LOC100525562, LOC100525599, LOC100525618, LOC100525650, LOC100525684, LOC100525729, LOC100525859, LOC100526152, LOC100526160, LOC100526175,
LOC100620090, LOC100620101, LOC100620277, LOC100620388, LOC100620421, LOC100620469, LOC100620490, LOC100620542, LOC100620552, LOC100620717, LOC100620839, LOC100621039, LOC100621264, LOC100621272, LOC100621552, LOC100621657, LOC100621756, LOC100621852, LOC100621857, LOC100621954, LOC100622090, LOC100622127, LOC100622380, LOC100622479, LOC100622582,
LOC100622639, LOC100622682, LOC100622735, LOC100622750, LOC100622779, LOC100622893, LOC100623013, LOC100623107, LOC100623139, LOC100623293, LOC100623415, LOC100623462, LOC100623704, LOC100623714, LOC100623744, LOC100623804, LOC100623819, LOC100623839, LOC100623897, LOC100623905, LOC100623928, LOC100623999, LOC100624006, LOC100624085, LOC100624131,
LOC100624207, LOC100624276, LOC100624524, LOC100624632, LOC100624683, LOC100625111, LOC100625375, LOC100625390, LOC100625635, LOC100625789, LOC100625810, LOC100625852, LOC100626063, LOC100626190, LOC100626191, LOC100626271, LOC100626564, LOC100626599, LOC100626697, LOC100626877, LOC100627086, LOC100627167, LOC100627234, LOC100627324, LOC100627384,
LOC100627493, LOC100627665, LOC100628183, LOC100736637, LOC100736663, LOC100736692, LOC100736710, LOC100736743, LOC100737025, LOC100737033, LOC100737061, LOC100737069, LOC100737106, LOC100737179, LOC100737467, LOC100737602, LOC100737744, LOC100737876, LOC100737882, LOC100737921, LOC100737941, LOC100737983, LOC100738097, LOC100738217, LOC100738322,
LOC100738387, LOC100738443, LOC100738522, LOC100738683, LOC100738769, LOC100738790, LOC100738814, LOC100738816, LOC100738896, LOC100739286, LOC100739368, LOC100739499, LOC100739528, LOC100739563, LOC100739672, LOC100739708, LOC100739746, LOC100739816, LOC102157846, LOC102161660, LOC102162678, LOC102163216, LOC102164683, LOC102165457, LOC102165549,
LOC102166003, LOC102166430, LOC102166816, LOC102167475, LOC102167894, LOC106504186, LOC106504191, LOC106504857, LOC106504908, LOC106504912, LOC106505477, LOC106505821, LOC106506441, LOC106507272, LOC106507312, LOC106507313, LOC106507330, LOC106507486, LOC106507488, LOC106508080, LOC106508617, LOC106509256, LOC106509346, LOC106509347, LOC106509349,
LOC106509673, LOC106510297, LOC110255196, LOC110255197, LOC110255200, LOC110255232, LOC110255239, LOC110255244, LOC110255251, LOC110255252, LOC110255256, LOC110255299, LOC110255353, LOC110255904, LOC110256081, LOC110256082, LOC110256089, LOC110256238, LOC110256239, LOC110256244, LOC110256289, LOC110256301, LOC110256319, LOC110256349, LOC110256353,
LOC110256355, LOC110256356, LOC110256444, LOC110256445, LOC110256446, LOC110256969, LOC110256971, LOC110256972, LOC110256976, LOC110257045, LOC110257072, LOC110257099, LOC110257108, LOC110257179, LOC110257984, LOC110257987, LOC110257997, LOC110258043, LOC110258054, LOC110258056, LOC110258057, LOC110258058, LOC110258059, LOC110258100, LOC110258112,
LOC110258113, LOC110258114, LOC110258115, LOC110258123, LOC110258127, LOC110258128, LOC110258131, LOC110258146, LOC110258148, LOC110258153, LOC110258155, LOC110258167, LOC110258173, LOC110258180, LOC110258181, LOC110258185, LOC110258216, LOC110258217, LOC110258220, LOC110258221, LOC110258223, LOC110258231, LOC110258232, LOC110258234, LOC110258235,
LOC110258236, LOC110258240, LOC110258241, LOC110258243, LOC110258244, LOC110258252, LOC110258254, LOC110258255, LOC110258257, LOC110258262, LOC110258263, LOC110258269, LOC110258271, LOC110258277, LOC110258278, LOC110258285, LOC110258289, LOC110258291, LOC110258293, LOC110258295, LOC110258297, LOC110258301, LOC110258322, LOC110258380, LOC110258386,
LOC110258387, LOC110258401, LOC110258402, LOC110258424, LOC110258425, LOC110258434, LOC110258451, LOC110258482, LOC110258483, LOC110258500, LOC110258501, LOC110258511, LOC110258512, LOC110258515, LOC110258521, LOC110258546, LOC110258551, LOC110258552, LOC110258555, LOC110258557, LOC110258558, LOC110258563, LOC110258574, LOC110258575, LOC110258581,
LOC110258605, LOC110258609, LOC110258612, LOC110258622, LOC110258623, LOC110258626, LOC110258631, LOC110258632, LOC110258642, LOC110258643, LOC110258644, LOC110258685, LOC110258717, LOC110258718, LOC110258722, LOC110258723, LOC110258724, LOC110258725, LOC110258726, LOC110258730, LOC110258736, LOC110258737, LOC110258741, LOC110258743, LOC110258747,
LOC110258748, LOC110258750, LOC110258753, LOC110258759, LOC110258770, LOC110258772, LOC110258777, LOC110258794, LOC110258855, LOC110258864, LOC110258866, LOC110258867, LOC110258869, LOC110258870, LOC110258872, LOC110258877, LOC110258878, LOC110258886, LOC110258891, LOC110258894, LOC110258895, LOC110258896, LOC110258900, LOC110258903, LOC110258905,
LOC110258918, LOC110258929, LOC110258932, LOC110258933, LOC110258934, LOC110258935, LOC110258939, LOC110258953, LOC110258959, LOC110258960, LOC110258961, LOC110258963, LOC110258976, LOC110258978, LOC110258988, LOC110258989, LOC110258994, LOC110258996, LOC110258997, LOC110259000, LOC110259005, LOC110259008, LOC110259009, LOC110259010, LOC110259017,
LOC110259020, LOC110259022, LOC110259026, LOC110259035, LOC110259039, LOC110259042, LOC110259048, LOC110259050, LOC110259063, LOC110259068, LOC110259070, LOC110259072, LOC110259073, LOC110259076, LOC110259077, LOC110259079, LOC110259080, LOC110259081, LOC110259082, LOC110259085, LOC110259087, LOC110259095, LOC110259115, LOC110259116, LOC110259117,
LOC110259118, LOC110259120, LOC110259124, LOC110259162, LOC110259175, LOC110259191, LOC110259192, LOC110259193, LOC110259195, LOC110259200, LOC110259258, LOC110259268, LOC110259271, LOC110259272, LOC110259446, LOC110259447, LOC110259472, LOC110259549, LOC110259550, LOC110259553, LOC110259554, LOC110259555, LOC110259556, LOC110259557, LOC110259573,
LOC110259578, LOC110259580, LOC110259584, LOC110259595, LOC110259596, LOC110259598, LOC110259600, LOC110259601, LOC110259608, LOC110259610, LOC110259611, LOC110259613, LOC110259614, LOC110259616, LOC110259618, LOC110259621, LOC110259623, LOC110259626, LOC110259627, LOC110259628, LOC110259632, LOC110259633, LOC110259634, LOC110259636, LOC110259644,
LOC110259650, LOC110259676, LOC110259694, LOC110259704, LOC110259714, LOC110259715, LOC110259716, LOC110259717, LOC110259718, LOC110259721, LOC110259732, LOC110259736, LOC110259738, LOC110259743, LOC110259744, LOC110259747, LOC110259748, LOC110259749, LOC110259750, LOC110259751, LOC110259752, LOC110259754, LOC110259755, LOC110259757, LOC110259762,
LOC110259866, LOC110259901, LOC110260313, LOC110260574, LOC110260575, LOC110260576, LOC110260592, LOC110260594, LOC110260595, LOC110260674, LOC110260676, LOC110260677, LOC110260678, LOC110260679, LOC110260680, LOC110260682, LOC110260842, LOC110260844, LOC110260846, LOC110260847, LOC110260849, LOC110260850, LOC110261298, LOC110261364, LOC110261379,
LOC110262259, LOC146405255, LOC396787, LOC396788, LOC396790, LOC396795, LPAR1, LPAR3, LPAR4, LPAR5, LPAR6, LTB4R, LTB4R2, MAS1, MC1R, MC3R, MC4R, MC5R, MCHR1, MCHR2, MLNR, NMBR, NMUR1, NMUR2, NPSR1,
NPY2R, NPY4R, NPY5R, NTSR1, NTSR2, OLF42-2, OLF42-3, OPN1LW, OPN1SW, OPN4, OPN5, OPRD1, OPRK1, OR10A3R, OR10A4, OR10A7, OR10AA1E, OR10AC1, OR10AD1, OR10AH1, OR10D1, OR10D1S, OR10D3, OR10G3, OR10G6,
OR10J3, OR10J4, OR10J5, OR10P1, OR10Q1, OR10R2, OR10T2, OR10V1, OR10Z1, OR11H4, OR11H6, OR11H7, OR11L1, OR12D3, OR13A1, OR13C3, OR13C4, OR13C8, OR13G1, OR13H1, OR14K1, OR1B1, OR1D5, OR1I1, OR1K1,
OR2AT4, OR2B11, OR2B6, OR2C1, OR2C3, OR2D2, OR2G2, OR2G3, OR2K2, OR2M4, OR2S2, OR2T1, OR2T27, OR2T6, OR2V1, OR2Z1, OR3A1, OR3A2, OR4D1, OR4D10, OR4D11, OR4D5, OR4D6, OR4E1, OR4E2,
OR4K13, OR4K17, OR4K2, OR51A7, OR51B5, OR51C1, OR51E1, OR51E2, OR51F1, OR51F2, OR51G1, OR51G2, OR51I1, OR51L1, OR51M1, OR51Q1, OR51S1, OR51T1, OR51V1, OR52B2, OR52H1, OR52K2, OR52R1, OR52W1, OR56A1,
OR56B1, OR5AP2, OR5AU1, OR5B21, OR5B3, OR5C1, OR5D14, OR5D18, OR5K4, OR6A2, OR6C2, OR6J1, OR6K3, OR6K6, OR6M1, OR6N2, OR6P1, OR6S1, OR6T1, OR6V1, OR6X1, OR6Y1, OR7D2, OR7G2, OR8B12,
OR8B4, OR8B8, OR8D1, OR8D2, OR8D4, OR8K1, OR8K5, OR8S1, OR9A1P, OR9A2, OR9G4, OR9I1, OR9Q1, OR9Q2, OXTR, P2RY1, P2RY11, P2RY12, P2RY13, P2RY14, P2RY2, P2RY4, P2RY6, PRLHR, PTAFR,
PTGDR, PTGER1, PTGER2, PTGER3, PTGER4, PTGFR, PTGIR, PTH1R, PTH2R, R1C1, RGR, RHO, RRH, RXFP1, RXFP2, RXFP3, RXFP4, S1PR1, S1PR2, SCTR, SLC39A9, SMO, SSTR1, SSTR2, SSTR5,
SUCNR1, TAAR2, TAAR3, TAAR9, TACR1, TACR2, TACR3, TAS1R1, TAS2R1, TAS2R10, TAS2R16, TAS2R3, TAS2R39, TAS2R4, TAS2R40, TAS2R41, TAS2R60, TAS2R7, TAS2R9, TBXA2R, TMIGD3, TRHR, TSHR, UBA6, UTS2R,
VIPR1, VIPR2, XCR1

Genes annotated directly: enables, IEA; IBA (101):
- A0A5G2Q9W0
- A0A5G2QS38
- A0A8W4F8P9
- A0A8W4FHM2
- A0A8W4FM26
- ACKR5 (atypical chemokine receptor 5)
- ADGRB1 (adhesion G protein-coupled receptor B1)
- ADGRB3 (adhesion G protein-coupled receptor B3)
- ADGRD2 (adhesion G protein-coupled receptor D2)
- ADGRE1 (adhesion G protein-coupled receptor E1)
- ADGRE3 (adhesion G protein-coupled receptor E3)
- ADGRE5 (adhesion G protein-coupled receptor E5)
- ADGRF1 (adhesion G protein-coupled receptor F1)
- ADGRF3 (adhesion G protein-coupled receptor F3)
- ADGRF4 (adhesion G protein-coupled receptor F4)
- ADGRG2 (adhesion G protein-coupled receptor G2)
- ADGRG3 (adhesion G protein-coupled receptor G3)
- ADGRG5 (adhesion G protein-coupled receptor G5)
- ADGRG6 (adhesion G protein-coupled receptor G6)
- ADGRG7 (adhesion G protein-coupled receptor G7)
- ADGRL1 (adhesion G protein-coupled receptor L1)
- ADGRL2 (adhesion G protein-coupled receptor L2)
- ADGRV1 (adhesion G protein-coupled receptor V1)
- C5AR1 (complement C5a receptor 1)
- C5AR2 (complement C5a receptor 2)
- CCKBR (cholecystokinin B receptor)
- CHRM3 (cholinergic receptor muscarinic 3)
- CMKLR1 (chemerin chemokine-like receptor 1)
- CMKLR2 (chemerin chemokine-like receptor 2)
- CNR1 (cannabinoid receptor 1)
- DRD1 (dopamine receptor D1)
- DRD2 (dopamine receptor D2)
- DRD3 (dopamine receptor D3)
- DRD5 (dopamine receptor D5)
- F1RNR1
- F1SA32
- F1SA33
- F2RL3 (F2R like thrombin or trypsin receptor 3)
- FFAR1 (free fatty acid receptor 1)
- GPER1 (G protein-coupled estrogen receptor 1)
- GPR101 (G protein-coupled receptor 101)
- GPR119 (G protein-coupled receptor 119)
- GPR12 (G protein-coupled receptor 12)
- GPR135 (G protein-coupled receptor 135)
- GPR141 (G protein-coupled receptor 141)
- GPR141B (G protein-coupled receptor 141B)
- GPR146 (G protein-coupled receptor 146)
- GPR15 (G protein-coupled receptor 15)
- GPR150 (G protein-coupled receptor 150)
- GPR151 (G protein-coupled receptor 151)
- GPR152 (G protein-coupled receptor 152)
- GPR157 (G protein-coupled receptor 157)
- GPR17 (G protein-coupled receptor 17)
- GPR174 (G protein-coupled receptor 174)
- GPR176 (G protein-coupled receptor 176)
- GPR18 (G protein-coupled receptor 18)
- GPR183 (G protein-coupled receptor 183)
- GPR19 (G protein-coupled receptor 19)
- GPR20 (G protein-coupled receptor 20)
- GPR22 (G protein-coupled receptor 22)
- GPR26 (G protein-coupled receptor 26)
- GPR27 (G protein-coupled receptor 27)
- GPR35 (G protein-coupled receptor 35)
- GPR39 (G protein-coupled receptor 39)
- GPR45 (G protein-coupled receptor 45)
- GPR50 (G protein-coupled receptor 50)
- GPR52 (G protein-coupled receptor 52)
- GPR61 (G protein-coupled receptor 61)
- GPR62 (G protein-coupled receptor 62)
- GPR63 (G protein-coupled receptor 63)
- HCRTR1 (hypocretin receptor 1)
- HRH4 (histamine receptor H4)
- HTR1A (5-hydroxytryptamine receptor 1A)
- LOC100516420 (adhesion G protein-coupled receptor E2)
- LOC100516957 (adhesion G protein-coupled receptor E2)
- LOC100518417 (adhesion G protein-coupled receptor E2)
- LOC100522787 (adhesion G protein-coupled receptor E3)
- LOC110255849
- LOC110259331 (adhesion G protein-coupled receptor E2)
- LPAR2 (lysophosphatidic acid receptor 2)
- MC2R (melanocortin 2 receptor)
- MRGPRF (MAS related GPR family member F)
- MTNR1A (melatonin receptor 1A)
- MTNR1B (melatonin receptor 1B)
- NPBWR1 (neuropeptides B and W receptor 1)
- NPBWR2 (neuropeptides B and W receptor 2)
- NPFFR1 (neuropeptide FF receptor 1)
- NPFFR2 (neuropeptide FF receptor 2)
- NPY1R (neuropeptide Y receptor Y1)
- P2RY10 (P2Y receptor family member 10)
- P2RY8 (P2Y receptor family member 8)
- PROKR1 (prokineticin receptor 1)
- PROKR2 (prokineticin receptor 2)
- PTGDR2 (prostaglandin D2 receptor 2)
- QRFPR (pyroglutamylated RFamide peptide receptor)
- S1PR3 (sphingosine-1-phosphate receptor 3)
- S1PR4 (sphingosine-1-phosphate receptor 4)
- S1PR5 (sphingosine-1-phosphate receptor 5)
- SSTR3 (somatostatin receptor 3)
- TAS1R2 (taste 1 receptor member 2)
- TAS1R3 (taste 1 receptor member 3)

Genes annotated directly: enables, IEA; ISS (4):
- F2R (coagulation factor II thrombin receptor)
- GPR4 (G protein-coupled receptor 4)
- OPRL1 (opioid related nociceptin receptor 1)
- OPRM1 (opioid receptor mu 1)

Genes annotated directly: enables, IBA (4):
GPR149, TM2D2, TM2D1, TM2D3

Further genes annotated to more specific terms (27):
KCTD8 A0A8W4FCA4 A0A8W4FFS3 A0A5G2R3U8 A0A8W4FLP8 A0A5G2QUY4 A0A286ZK60 GRID1 A0A5G2QSX8 RAMP2 KCTD12 KCTD16 GAL NLRP6 SPHK2 RAMP1 A0A5G2RA86 A0A8W4FQA0 A0A8W4FK54 GRIK3 A0A8W4FCS3 RAMP3 A0A5G2QWB9 A0A5G2R4T5 GABRB1
LGR6 SPHK1
